Gene set: male reproductive organ benign neoplasm
Species: Homo sapiens
Database: Harmonizome dataset DISEASES Text-mining Gene-Disease Association Evidence Scores
Set type: disease
Association: gene-disease associations from automated text-mining of biomedical literature
Measurement: association by text-mining

Genes (44):
- KLK3 (kallikrein related peptidase 3)
- HAVCR2 (hepatitis A virus cellular receptor 2)
- ACP3 (acid phosphatase 3)
- STK10 (serine/threonine kinase 10)
- SLC49A4 (solute carrier family 49 member 4)
- BCAM (basal cell adhesion molecule (Lutheran blood group))
- ZBTB48 (zinc finger and BTB domain containing 48)
- PCNT (pericentrin)
- GZMM (granzyme M)
- PLOD1 (procollagen-lysine,2-oxoglutarate 5-dioxygenase 1)
- CXCL14 (C-X-C motif chemokine ligand 14)
- SDHA (succinate dehydrogenase complex flavoprotein subunit A)
- SIRPA (signal regulatory protein alpha)
- TRPC6 (transient receptor potential cation channel subfamily C member 6)
- CISH (cytokine inducible SH2 containing protein)
- LPO (lactoperoxidase)
- GDF15 (growth differentiation factor 15)
- PDLIM7 (PDZ and LIM domain 7)
- GPC3 (glypican 3)
- SDHB (succinate dehydrogenase complex iron sulfur subunit B)
- SCN10A (sodium voltage-gated channel alpha subunit 10)
- KRT18 (keratin 18)
- GNRH1 (gonadotropin releasing hormone 1)
- LAP3 (leucine aminopeptidase 3)
- PER2 (period circadian regulator 2)
- CDK1 (cyclin dependent kinase 1)
- EDA (ectodysplasin A)
- PRRC2A (proline rich coiled-coil 2A)
- MMP8 (matrix metallopeptidase 8)
- AR (androgen receptor)
- F9 (coagulation factor IX)
- PDPN (podoplanin)
- WT1 (WT1 transcription factor)
- IFNA2 (interferon alpha 2)
- SYP (synaptophysin)
- APP (amyloid beta precursor protein)
- TP53 (tumor protein p53)
- AFP (alpha fetoprotein)
- ALPG (alkaline phosphatase, germ cell)
- ALPP (alkaline phosphatase, placental)
- ALPL (alkaline phosphatase, biomineralization associated)
- C5AR1 (complement C5a receptor 1)
- CD79A (CD79a molecule)
- NPY (neuropeptide Y)
